scaffold protein binding (GO:0097110)
Homo sapiens, miEAA, GO Annotations indirect mature

microRNAs (940):
hsa-miR-3170, hsa-miR-520f-3p, hsa-miR-6781-5p, hsa-miR-196a-3p, hsa-miR-4647, hsa-miR-548k, hsa-miR-6838-5p, hsa-miR-6867-5p, hsa-miR-323a-5p, hsa-miR-4740-3p, hsa-miR-193b-3p, hsa-miR-6798-5p, hsa-miR-4716-3p, hsa-miR-18a-3p, hsa-miR-4491, hsa-miR-138-5p, hsa-miR-3622b-5p, hsa-miR-501-3p, hsa-miR-4278, hsa-miR-128-3p, hsa-miR-7113-3p, hsa-miR-1233-5p, hsa-miR-6870-5p, hsa-miR-506-3p, hsa-miR-5681a,
hsa-miR-510-3p, hsa-miR-5589-3p, hsa-miR-122-5p, hsa-miR-33b-5p, hsa-miR-4658, hsa-miR-1278, hsa-miR-148b-3p, hsa-miR-4665-5p, hsa-miR-143-3p, hsa-miR-6835-3p, hsa-miR-6852-5p, hsa-miR-181b-2-3p, hsa-miR-411-5p, hsa-miR-4721, hsa-miR-7977, hsa-miR-34c-5p, hsa-miR-548am-5p, hsa-miR-500a-3p, hsa-miR-4724-5p, hsa-miR-6848-3p, hsa-miR-32-5p, hsa-miR-4748, hsa-miR-4418, hsa-miR-548v, hsa-miR-5087,
hsa-miR-548b-5p, hsa-miR-320a-3p, hsa-miR-766-5p, hsa-miR-4747-3p, hsa-miR-1247-3p, hsa-miR-6780a-5p, hsa-miR-17-3p, hsa-miR-4705, hsa-miR-6738-5p, hsa-miR-5197-5p, hsa-miR-4646-5p, hsa-miR-190b-5p, hsa-miR-186-5p, hsa-miR-3619-3p, hsa-miR-488-5p, hsa-miR-1238-3p, hsa-miR-6857-5p, hsa-miR-3916, hsa-miR-532-5p, hsa-miR-4457, hsa-miR-4498, hsa-miR-6730-5p, hsa-miR-548as-5p, hsa-miR-6763-5p, hsa-miR-4782-5p,
hsa-miR-6083, hsa-miR-466, hsa-miR-4680-3p, hsa-miR-6805-5p, hsa-miR-153-5p, hsa-miR-122b-5p, hsa-miR-6895-3p, hsa-miR-8053, hsa-miR-26a-5p, hsa-miR-5681b, hsa-miR-2355-3p, hsa-miR-487b-3p, hsa-miR-23c, hsa-miR-4731-3p, hsa-miR-203a-3p, hsa-miR-4717-3p, hsa-miR-450a-1-3p, hsa-miR-15a-5p, hsa-miR-548c-3p, hsa-miR-6855-5p, hsa-miR-5682, hsa-miR-3158-3p, hsa-miR-4500, hsa-miR-197-3p, hsa-miR-4438,
hsa-miR-128-1-5p, hsa-miR-548h-5p, hsa-miR-5787, hsa-miR-425-5p, hsa-miR-4668-5p, hsa-miR-584-5p, hsa-miR-203b-5p, hsa-miR-17-5p, hsa-miR-5703, hsa-miR-4484, hsa-miR-6088, hsa-miR-1248, hsa-miR-4445-5p, hsa-miR-7-1-3p, hsa-miR-501-5p, hsa-miR-365b-5p, hsa-miR-708-5p, hsa-miR-6124, hsa-miR-6754-5p, hsa-miR-1296-3p, hsa-miR-361-5p, hsa-miR-4804-3p, hsa-miR-1286, hsa-miR-5000-5p, hsa-miR-378a-3p,
hsa-miR-4651, hsa-miR-139-3p, hsa-let-7g-3p, hsa-miR-8065, hsa-miR-194-3p, hsa-miR-34b-3p, hsa-miR-4703-3p, hsa-miR-4475, hsa-miR-4290, hsa-miR-30e-3p, hsa-miR-6885-5p, hsa-miR-6856-5p, hsa-miR-550a-3p, hsa-miR-5698, hsa-miR-3929, hsa-miR-653-5p, hsa-miR-607, hsa-miR-142-5p, hsa-miR-548au-3p, hsa-miR-101-3p, hsa-miR-548d-5p, hsa-miR-3118, hsa-miR-548t-5p, hsa-miR-767-5p, hsa-miR-328-3p,
hsa-miR-296-3p, hsa-let-7a-5p, hsa-miR-6794-3p, hsa-miR-24-3p, hsa-miR-1343-3p, hsa-miR-3914, hsa-miR-4691-3p, hsa-miR-370-3p, hsa-miR-548n, hsa-miR-7161-5p, hsa-miR-6756-3p, hsa-miR-548av-5p, hsa-let-7a-2-3p, hsa-miR-7162-3p, hsa-miR-4793-5p, hsa-miR-6742-3p, hsa-miR-6872-3p, hsa-miR-625-5p, hsa-miR-30c-1-3p, hsa-miR-4728-5p, hsa-miR-4279, hsa-miR-219a-2-3p, hsa-miR-6891-3p, hsa-miR-29a-3p, hsa-miR-7160-5p,
hsa-miR-3199, hsa-miR-6883-3p, hsa-miR-542-3p, hsa-miR-3662, hsa-miR-6778-5p, hsa-miR-25-3p, hsa-miR-1268a, hsa-miR-1244, hsa-miR-1293, hsa-miR-6771-5p, hsa-miR-23a-3p, hsa-miR-3667-3p, hsa-miR-4796-3p, hsa-miR-3120-3p, hsa-miR-877-3p, hsa-miR-3175, hsa-miR-4676-5p, hsa-miR-4677-3p, hsa-miR-1287-5p, hsa-miR-1249-3p, hsa-miR-4426, hsa-miR-383-5p, hsa-miR-4430, hsa-miR-18b-5p, hsa-miR-3126-5p,
hsa-miR-4516, hsa-miR-628-5p, hsa-miR-3139, hsa-miR-3680-3p, hsa-miR-6812-5p, hsa-miR-133a-3p, hsa-miR-5001-5p, hsa-miR-4423-5p, hsa-miR-590-3p, hsa-miR-4447, hsa-miR-130a-5p, hsa-miR-211-5p, hsa-let-7f-5p, hsa-miR-4525, hsa-miR-6507-3p, hsa-miR-1343-5p, hsa-miR-3937, hsa-miR-135b-3p, hsa-miR-3136-5p, hsa-let-7g-5p, hsa-miR-383-3p, hsa-miR-744-3p, hsa-miR-548y, hsa-miR-4276, hsa-miR-494-3p,
hsa-miR-6086, hsa-miR-564, hsa-miR-6129, hsa-miR-760, hsa-miR-450b-5p, hsa-miR-548bb-3p, hsa-miR-6799-5p, hsa-miR-509-5p, hsa-miR-1305, hsa-let-7c-5p, hsa-miR-2682-5p, hsa-miR-9-5p, hsa-miR-4421, hsa-miR-491-5p, hsa-miR-3074-5p, hsa-miR-5580-3p, hsa-miR-20b-5p, hsa-miR-299-3p, hsa-miR-605-3p, hsa-miR-575, hsa-miR-4756-5p, hsa-miR-548bb-5p, hsa-miR-323a-3p, hsa-miR-4535, hsa-miR-34c-3p,
hsa-miR-125a-3p, hsa-miR-4682, hsa-miR-4672, hsa-miR-4325, hsa-miR-100-5p, hsa-miR-4666b, hsa-miR-488-3p, hsa-miR-10a-5p, hsa-miR-3617-5p, hsa-miR-4679, hsa-miR-129-5p, hsa-miR-6786-5p, hsa-miR-4272, hsa-miR-6873-3p, hsa-miR-6509-5p, hsa-miR-4311, hsa-miR-6827-5p, hsa-miR-6783-3p, hsa-miR-4529-3p, hsa-miR-4778-5p, hsa-miR-377-3p, hsa-miR-875-3p, hsa-miR-190a-3p, hsa-miR-4257, hsa-miR-3127-3p,
hsa-miR-1295b-3p, hsa-miR-3671, hsa-miR-6871-5p, hsa-miR-7150, hsa-miR-589-3p, hsa-miR-3622a-5p, hsa-miR-155-5p, hsa-miR-19a-5p, hsa-miR-642a-3p, hsa-miR-7847-3p, hsa-miR-497-5p, hsa-miR-676-3p, hsa-miR-4264, hsa-miR-7111-5p, hsa-miR-765, hsa-miR-6783-5p, hsa-miR-1323, hsa-miR-149-5p, hsa-miR-1914-3p, hsa-miR-23b-5p, hsa-miR-1224-3p, hsa-miR-424-3p, hsa-miR-1205, hsa-miR-6851-5p, hsa-miR-4439,
hsa-miR-210-3p, hsa-miR-520g-3p, hsa-miR-5680, hsa-miR-4802-3p, hsa-miR-425-3p, hsa-miR-519a-3p, hsa-miR-1976, hsa-miR-1290, hsa-miR-4466, hsa-miR-4473, hsa-miR-5006-3p, hsa-miR-4725-3p, hsa-miR-1296-5p, hsa-miR-4635, hsa-miR-510-5p, hsa-miR-146a-5p, hsa-miR-5011-5p, hsa-miR-1253, hsa-miR-376a-3p, hsa-miR-6760-3p, hsa-miR-139-5p, hsa-miR-4693-3p, hsa-miR-642b-3p, hsa-miR-181b-5p, hsa-miR-409-3p,
hsa-miR-192-5p, hsa-miR-29c-3p, hsa-miR-329-5p, hsa-miR-6758-5p, hsa-miR-378a-5p, hsa-miR-10b-5p, hsa-miR-656-3p, hsa-miR-218-5p, hsa-miR-216b-3p, hsa-miR-6808-5p, hsa-miR-449c-5p, hsa-miR-19b-3p, hsa-miR-27a-3p, hsa-miR-4281, hsa-miR-4524b-5p, hsa-miR-199a-5p, hsa-miR-548ae-5p, hsa-miR-6857-3p, hsa-miR-6755-3p, hsa-miR-6884-5p, hsa-miR-423-3p, hsa-miR-646, hsa-miR-4684-5p, hsa-miR-1233-3p, hsa-miR-557,
hsa-miR-331-3p, hsa-miR-204-5p, hsa-miR-1250-3p, hsa-miR-4514, hsa-miR-3674, hsa-miR-579-3p, hsa-miR-6508-3p, hsa-miR-6770-5p, hsa-miR-8057, hsa-miR-486-3p, hsa-miR-6756-5p, hsa-miR-3167, hsa-miR-6072, hsa-miR-1-3p, hsa-miR-4499, hsa-miR-2053, hsa-miR-28-5p, hsa-miR-1288-5p, hsa-miR-4306, hsa-miR-6886-3p, hsa-miR-20b-3p, hsa-miR-335-5p, hsa-miR-6826-3p, hsa-miR-3977, hsa-miR-149-3p,
hsa-miR-1275, hsa-miR-6779-5p, hsa-miR-4505, hsa-miR-505-3p, hsa-miR-3616-3p, hsa-miR-504-5p, hsa-miR-6080, hsa-miR-375-3p, hsa-miR-367-3p, hsa-miR-365a-5p, hsa-miR-548aq-5p, hsa-miR-3135b, hsa-miR-4266, hsa-miR-875-5p, hsa-miR-6794-5p, hsa-miR-1228-5p, hsa-miR-3692-3p, hsa-miR-362-5p, hsa-miR-6888-5p, hsa-miR-5693, hsa-miR-449a, hsa-miR-4726-5p, hsa-miR-342-5p, hsa-miR-4790-3p, hsa-miR-3925-3p,
hsa-miR-7855-5p, hsa-miR-27b-3p, hsa-miR-196a-5p, hsa-miR-23a-5p, hsa-miR-6127, hsa-miR-6745, hsa-miR-766-3p, hsa-miR-5088-5p, hsa-miR-6758-3p, hsa-miR-4657, hsa-miR-200c-3p, hsa-miR-5190, hsa-miR-582-5p, hsa-miR-224-5p, hsa-miR-424-5p, hsa-miR-6847-5p, hsa-miR-3689a-3p, hsa-miR-3613-3p, hsa-miR-2392, hsa-miR-519c-3p, hsa-miR-4742-5p, hsa-miR-498-5p, hsa-miR-200b-3p, hsa-let-7i-5p, hsa-miR-4703-5p,
hsa-miR-3137, hsa-miR-3664-3p, hsa-miR-593-3p, hsa-miR-624-3p, hsa-miR-3646, hsa-miR-5688, hsa-miR-4486, hsa-miR-6884-3p, hsa-miR-1249-5p, hsa-miR-4650-3p, hsa-miR-6716-5p, hsa-miR-181b-3p, hsa-miR-1237-3p, hsa-miR-5581-3p, hsa-miR-495-3p, hsa-miR-4481, hsa-miR-3672, hsa-miR-3178, hsa-miR-4704-3p, hsa-miR-4797-3p, hsa-miR-6854-3p, hsa-miR-1321, hsa-miR-133b, hsa-miR-4776-5p, hsa-miR-1251-3p,
hsa-miR-6858-3p, hsa-miR-6734-3p, hsa-miR-548j-5p, hsa-miR-124-3p, hsa-miR-26b-5p, hsa-miR-377-5p, hsa-miR-4662b, hsa-miR-7158-3p, hsa-miR-23b-3p, hsa-miR-5706, hsa-miR-6798-3p, hsa-miR-6506-5p, hsa-miR-891a-3p, hsa-miR-599, hsa-miR-8068, hsa-miR-4294, hsa-miR-141-5p, hsa-miR-873-3p, hsa-miR-4770, hsa-miR-326, hsa-miR-499b-5p, hsa-miR-421, hsa-miR-7-2-3p, hsa-miR-3173-3p, hsa-miR-4722-3p,
hsa-miR-892a, hsa-miR-6814-5p, hsa-miR-4476, hsa-miR-552-3p, hsa-miR-222-3p, hsa-miR-451b, hsa-miR-367-5p, hsa-miR-6726-3p, hsa-miR-4745-5p, hsa-miR-203a-5p, hsa-miR-876-3p, hsa-miR-603, hsa-miR-10b-3p, hsa-miR-3913-5p, hsa-miR-548w, hsa-miR-939-5p, hsa-miR-147a, hsa-miR-2115-3p, hsa-miR-4483, hsa-miR-4797-5p, hsa-miR-6511a-5p, hsa-miR-196b-3p, hsa-miR-135a-5p, hsa-miR-4723-5p, hsa-miR-6875-3p,
hsa-miR-519d-3p, hsa-let-7e-5p, hsa-miR-548ap-5p, hsa-miR-1266-3p, hsa-miR-190a-5p, hsa-miR-676-5p, hsa-miR-8064, hsa-miR-20a-5p, hsa-miR-6715b-5p, hsa-miR-5590-3p, hsa-miR-4720-3p, hsa-miR-6847-3p, hsa-miR-570-3p, hsa-miR-3150a-3p, hsa-miR-6746-5p, hsa-miR-4746-3p, hsa-miR-6825-5p, hsa-miR-6801-5p, hsa-miR-935, hsa-miR-644a, hsa-miR-548ab, hsa-miR-3194-5p, hsa-miR-8085, hsa-miR-148a-3p, hsa-miR-153-3p,
hsa-miR-4644, hsa-miR-7113-5p, hsa-miR-187-3p, hsa-miR-151a-3p, hsa-miR-3689b-3p, hsa-miR-362-3p, hsa-miR-371a-5p, hsa-miR-4513, hsa-miR-1303, hsa-miR-6819-5p, hsa-miR-4446-3p, hsa-miR-4786-5p, hsa-miR-545-3p, hsa-miR-671-5p, hsa-miR-545-5p, hsa-miR-451a, hsa-miR-548h-3p, hsa-miR-1268b, hsa-miR-574-5p, hsa-miR-939-3p, hsa-miR-6747-3p, hsa-miR-3200-3p, hsa-miR-4729, hsa-miR-6513-5p, hsa-miR-340-5p,
hsa-miR-4284, hsa-miR-548i, hsa-miR-497-3p, hsa-miR-6768-5p, hsa-miR-6876-5p, hsa-miR-6507-5p, hsa-miR-4510, hsa-miR-6788-5p, hsa-miR-548l, hsa-miR-4330, hsa-miR-3942-5p, hsa-miR-3611, hsa-miR-6737-5p, hsa-miR-3911, hsa-miR-4710, hsa-miR-3133, hsa-miR-4768-3p, hsa-miR-19b-2-5p, hsa-miR-548ad-5p, hsa-miR-1294, hsa-miR-1288-3p, hsa-miR-608, hsa-miR-3652, hsa-miR-329-3p, hsa-miR-664b-3p,
hsa-miR-512-3p, hsa-miR-31-3p, hsa-miR-328-5p, hsa-miR-143-5p, hsa-miR-6134, hsa-miR-548ak, hsa-miR-3688-5p, hsa-miR-92b-3p, hsa-miR-5011-3p, hsa-miR-548as-3p, hsa-miR-5009-3p, hsa-miR-1910-3p, hsa-miR-6809-5p, hsa-miR-6875-5p, hsa-miR-187-5p, hsa-miR-548ar-5p, hsa-miR-324-5p, hsa-miR-641, hsa-miR-548an, hsa-miR-5194, hsa-miR-429, hsa-miR-4695-5p, hsa-miR-4252, hsa-miR-8054, hsa-miR-548ac,
hsa-miR-3689d, hsa-miR-4269, hsa-miR-1273h-5p, hsa-miR-4709-3p, hsa-miR-152-5p, hsa-miR-29b-3p, hsa-miR-6501-5p, hsa-miR-567, hsa-miR-6130, hsa-miR-297, hsa-miR-6833-3p, hsa-miR-6817-3p, hsa-miR-431-5p, hsa-miR-4328, hsa-miR-548z, hsa-miR-4478, hsa-miR-30c-2-3p, hsa-miR-6832-3p, hsa-miR-6818-3p, hsa-miR-3605-3p, hsa-miR-1252-3p, hsa-miR-7110-3p, hsa-miR-588, hsa-miR-452-3p, hsa-miR-7153-3p,
hsa-miR-4795-5p, hsa-miR-5699-3p, hsa-miR-892c-5p, hsa-miR-342-3p, hsa-miR-152-3p, hsa-miR-410-3p, hsa-miR-3689c, hsa-miR-4722-5p, hsa-miR-4643, hsa-miR-15b-5p, hsa-miR-885-3p, hsa-miR-548b-3p, hsa-miR-4524a-3p, hsa-miR-1277-5p, hsa-miR-16-5p, hsa-miR-3177-5p, hsa-miR-484, hsa-miR-5002-5p, hsa-miR-4701-5p, hsa-miR-221-3p, hsa-miR-559, hsa-miR-298, hsa-miR-376b-3p, hsa-miR-8063, hsa-miR-6790-5p,
hsa-miR-6073, hsa-miR-670-3p, hsa-miR-4495, hsa-miR-6721-5p, hsa-miR-205-5p, hsa-miR-762, hsa-miR-3125, hsa-miR-30a-5p, hsa-miR-92a-2-5p, hsa-miR-3202, hsa-miR-486-5p, hsa-miR-3654, hsa-miR-6504-3p, hsa-miR-4640-5p, hsa-miR-660-5p, hsa-miR-302f, hsa-miR-548d-3p, hsa-miR-33a-3p, hsa-miR-887-5p, hsa-miR-5590-5p, hsa-miR-4493, hsa-miR-32-3p, hsa-miR-6838-3p, hsa-miR-1197, hsa-miR-3941,
hsa-miR-6718-5p, hsa-miR-3162-3p, hsa-miR-3122, hsa-miR-3692-5p, hsa-miR-6074, hsa-miR-6891-5p, hsa-miR-5003-3p, hsa-miR-92a-3p, hsa-miR-223-5p, hsa-miR-140-3p, hsa-miR-548ay-5p, hsa-miR-4441, hsa-miR-4801, hsa-miR-6864-3p, hsa-miR-6778-3p, hsa-miR-8055, hsa-miR-6809-3p, hsa-miR-600, hsa-miR-4420, hsa-miR-7155-5p, hsa-miR-3164, hsa-miR-6748-5p, hsa-miR-6890-5p, hsa-miR-4446-5p, hsa-miR-4753-3p,
hsa-miR-4452, hsa-miR-550b-3p, hsa-miR-492, hsa-miR-8485, hsa-miR-1304-3p, hsa-miR-516b-5p, hsa-miR-4789-5p, hsa-miR-940, hsa-miR-7106-3p, hsa-miR-4731-5p, hsa-miR-6880-5p, hsa-miR-597-3p, hsa-miR-4789-3p, hsa-miR-651-3p, hsa-miR-4760-3p, hsa-miR-6732-3p, hsa-miR-5192, hsa-miR-4779, hsa-miR-655-5p, hsa-miR-4775, hsa-miR-569, hsa-miR-185-5p, hsa-miR-449b-5p, hsa-miR-4494, hsa-miR-6871-3p,
hsa-miR-6717-5p, hsa-miR-5589-5p, hsa-miR-6734-5p, hsa-miR-4698, hsa-miR-4480, hsa-miR-3908, hsa-miR-19a-3p, hsa-miR-1267, hsa-miR-548c-5p, hsa-miR-4314, hsa-miR-873-5p, hsa-let-7d-5p, hsa-miR-6785-5p, hsa-miR-302a-5p, hsa-miR-509-3-5p, hsa-miR-4492, hsa-miR-4477a, hsa-miR-3649, hsa-miR-3682-5p, hsa-miR-128-2-5p, hsa-miR-363-3p, hsa-miR-4458, hsa-miR-19b-1-5p, hsa-miR-637, hsa-miR-4742-3p,
hsa-miR-335-3p, hsa-miR-5683, hsa-miR-4692, hsa-miR-204-3p, hsa-miR-302c-3p, hsa-miR-6843-3p, hsa-miR-6085, hsa-miR-4743-5p, hsa-miR-4735-3p, hsa-miR-7850-5p, hsa-miR-4472, hsa-miR-6893-3p, hsa-miR-6780b-5p, hsa-miR-30e-5p, hsa-miR-6831-3p, hsa-miR-3179, hsa-miR-6715b-3p, hsa-miR-4639-3p, hsa-miR-6878-5p, hsa-miR-500b-5p, hsa-miR-145-5p, hsa-miR-18a-5p, hsa-miR-4511, hsa-miR-5696, hsa-miR-4755-3p,
hsa-miR-7856-5p, hsa-miR-6766-5p, hsa-miR-6727-3p, hsa-miR-296-5p, hsa-miR-223-3p, hsa-miR-4732-5p, hsa-miR-3943, hsa-miR-4711-3p, hsa-miR-193b-5p, hsa-miR-93-5p, hsa-miR-8052, hsa-miR-6806-5p, hsa-miR-1226-3p, hsa-miR-4520-2-3p, hsa-miR-107, hsa-miR-202-3p, hsa-miR-6812-3p, hsa-miR-941, hsa-miR-4463, hsa-miR-6855-3p, hsa-miR-1324, hsa-miR-544a, hsa-miR-4766-3p, hsa-miR-580-3p, hsa-miR-548az-5p,
hsa-miR-3184-5p, hsa-miR-6742-5p, hsa-miR-31-5p, hsa-miR-4666a-5p, hsa-miR-7852-3p, hsa-miR-615-3p, hsa-miR-3119, hsa-miR-642a-5p, hsa-miR-548au-5p, hsa-miR-374a-3p, hsa-miR-6126, hsa-miR-3192-5p, hsa-miR-6133, hsa-miR-4282, hsa-miR-30c-5p, hsa-miR-6832-5p, hsa-let-7b-5p, hsa-miR-6501-3p, hsa-miR-942-5p, hsa-miR-103a-3p, hsa-miR-142-3p, hsa-miR-1468-5p, hsa-miR-4434, hsa-miR-6859-5p, hsa-miR-4422,
hsa-miR-1827, hsa-miR-339-5p, hsa-miR-6883-5p, hsa-miR-548e-5p, hsa-miR-6514-3p, hsa-miR-1208, hsa-miR-200c-5p, hsa-miR-889-3p, hsa-miR-182-3p, hsa-miR-507, hsa-miR-6820-3p, hsa-miR-8066, hsa-miR-4433a-3p, hsa-miR-6731-5p, hsa-miR-154-5p, hsa-miR-876-5p, hsa-miR-214-5p, hsa-miR-624-5p, hsa-miR-98-5p, hsa-miR-6499-3p, hsa-miR-195-5p, hsa-miR-4708-5p, hsa-miR-95-5p, hsa-miR-506-5p, hsa-miR-4540,
hsa-miR-340-3p, hsa-miR-4768-5p, hsa-miR-4524a-5p, hsa-miR-7106-5p, hsa-miR-130b-5p, hsa-miR-363-5p, hsa-miR-7-5p, hsa-miR-134-5p, hsa-miR-7845-5p, hsa-miR-203b-3p, hsa-miR-448, hsa-miR-4502, hsa-miR-511-3p, hsa-miR-503-5p, hsa-miR-34b-5p, hsa-miR-181a-5p, hsa-miR-2909, hsa-miR-3659, hsa-miR-5010-5p, hsa-miR-519b-3p, hsa-miR-665, hsa-miR-6811-3p, hsa-miR-548a-5p, hsa-miR-21-5p, hsa-miR-324-3p,
hsa-miR-6797-5p, hsa-miR-3182, hsa-miR-5689, hsa-miR-4649-3p, hsa-miR-106b-5p, hsa-miR-627-3p, hsa-miR-6752-3p, hsa-miR-1226-5p, hsa-miR-4450, hsa-miR-6128, hsa-miR-769-5p, hsa-miR-4433b-3p, hsa-miR-6747-5p, hsa-miR-619-5p, hsa-miR-4739, hsa-miR-199b-5p, hsa-miR-99b-3p, hsa-miR-675-5p, hsa-miR-93-3p, hsa-miR-520h, hsa-miR-6768-3p, hsa-miR-938, hsa-miR-548p, hsa-miR-3117-3p, hsa-miR-215-5p,
hsa-miR-30b-3p, hsa-miR-3650, hsa-miR-423-5p, hsa-miR-1913, hsa-miR-4501, hsa-miR-892b, hsa-miR-7152-5p, hsa-miR-1301-3p, hsa-miR-330-3p, hsa-miR-3148, hsa-miR-130b-3p, hsa-miR-183-5p, hsa-miR-4271, hsa-miR-4661-5p, hsa-miR-6893-5p, hsa-miR-449b-3p, hsa-miR-548o-5p, hsa-miR-502-3p, hsa-miR-7159-5p, hsa-miR-485-5p, hsa-miR-3657, hsa-miR-744-5p, hsa-miR-6735-3p, hsa-miR-1825, hsa-miR-4468,
hsa-miR-4464, hsa-miR-6732-5p, hsa-miR-5196-3p, hsa-miR-1243, hsa-miR-30a-3p, hsa-miR-4766-5p, hsa-miR-504-3p, hsa-miR-4270, hsa-miR-3924, hsa-miR-34a-5p, hsa-miR-548u, hsa-miR-33a-5p, hsa-miR-4755-5p, hsa-miR-191-5p, hsa-miR-4664-5p
